Organism: Mus musculus (genes given as human orthologs)
Source: Harmonizome dataset MPO Gene-Phenotype Associations
Set type: phenotype
Association: gene-phenotype associations from phenotyping studies of knockout mice
Measurement: association by various assays depending on phenotype

Genes (7):
- ZNF423 (zinc finger protein 423)
- NEK1 (NIMA related kinase 1)
- RB1 (RB transcriptional corepressor 1)
- GDF7 (growth differentiation factor 7)
- MSX1 (msh homeobox 1)
- TMEM67 (transmembrane protein 67)
- COL18A1 (collagen type XVIII alpha 1 chain)

Gene list: dilated fourth ventricle
An abnormal dilatation of the fourth cerebral ventricle. (Human Phenotype Ontology, HP_0002198)
Link: http://www.informatics.jax.org/searches/Phat.cgi?id=MP:0000829
